autosomal recessive spinocerebellar ataxia 29
Rattus norvegicus, Rat Genome Database disease ontology annotations

An autosomal recessive cerebellar ataxia characterized by delayed motor development in early infancy followed by difficulty walking due to an ataxic gait or inability to walk, hypotonia, and variably impaired intellectual development that has material basis in homozygous or compound heterozygous mutation in the VPS41 gene on chromosome 7p14.

Identifier: DOID:0070410
Synonyms: Barakat-van Ham-Kaya syndrome; BAVAHAKA; NEDHCA; neurodevelopmental disorder with hypotonia and cerebellar ataxia; SCAR29
Parent terms: is a autosomal recessive cerebellar ataxia
Evidence codes: ISO sequence orthology

Genes annotated directly (1):
- Vps41 (VPS41 subunit of HOPS complex): ISO from OMIM; ISO from ClinVar PMID:25741868
